somatic diversification of immune receptors via germline recombination within a single locus
Danio rerio, Gene Ontology annotations

The process in which immune receptor genes are diversified through recombination of the germline genetic elements within a single genetic locus.

Identifier: GO:0002562
Parent terms: is a somatic diversification of immune receptors; is a somatic cell DNA recombination
Child terms with annotated genes: somatic recombination of T cell receptor gene segments (1); somatic recombination of immunoglobulin gene segments (9); V(D)J recombination (5)
Aspect: biological process
Evidence codes: IMP mutant phenotype

Genes annotated directly (1):
- rag1 (recombination activating 1): acts upstream of or within, IMP PMID:28790360

Further genes annotated to more specific terms (9):
- batf (basic leucine zipper ATF-like transcription factor)
- msh3 (mutS homolog 3 (E. coli))
- nhej1 (nonhomologous end-joining factor 1)
- prkdc (protein kinase, DNA-activated, catalytic subunit)
- rag2 (recombination activating gene 2)
- rnf168 (ring finger protein 168)
- rnf8 (ring finger protein 8, E3 ubiquitin protein ligase)
- sanbr (SANT and BTB domain regulator of CSR)
- xrcc4 (X-ray repair complementing 4)
